Drug targets in DrugBank (Homo sapiens), drug, status and target genes

Terlipressin (approved): AVPR1A, AVPR1B, AVPR2
Tolvaptan (approved): AVPR1A, AVPR2
Vasopressin (approved): AVPR1A, OXTR, AVPR1B, AVPR2
SR 121463 (status not stated): AVPR1B
Demeclocycline (approved): AVPR2
Fedovapagon (status not stated): AVPR2
M0002 (status not stated): AVPR2
OPC-51803 (status not stated): AVPR2
Satavaptan (status not stated): AVPR2
Bemcentinib (status not stated): AXL
Dubermatinib (status not stated): AXL
UDP-alpha-D-glucuronic acid (experimental): B3GAT3, GALE
Uridine-5'-Diphosphate (experimental): B3GAT3, CMPK1, ABO, EXTL2, B3GAT1, GPR17, GLT6D1, GYG1
6-Aminohexyl-uridine-C1,5'-diphosphate (experimental): B4GALT1
Galactose-uridine-5'-diphosphate (experimental): B4GALT1, ABO, GALE, GPR17
N-Acetylglucosamine (approved, nutraceutical): B4GALT1, NAGK, NAGLU, NAGPA, RENBP, B4GALT4
Uridine monophosphate (experimental): B4GALT1, UCKL1, ISG20, LSM6, GLT6D1
(2S)-1-(2,5-dimethylphenoxy)-3-morpholin-4-ylpropan-2-ol (experimental): BACE1
(2S)-4-(4-fluorobenzyl)-N-(2-sulfanylethyl)piperazine-2-carboxamide (experimental): BACE1
(2S)-4-(4-fluorobenzyl)-N-(3-sulfanylpropyl)piperazine-2-carboxamide (experimental): BACE1
(6R)-2-amino-6-[2-(3'-methoxybiphenyl-3-yl)ethyl]-3,6-dimethyl-5,6-dihydropyrimidin-4(3H)-one (experimental): BACE1
(6S)-2-amino-6-(3'-methoxybiphenyl-3-yl)-3,6-dimethyl-5,6-dihydropyrimidin-4(3H)-one (experimental): BACE1
2-amino-6-[2-(1H-indol-6-yl)ethyl]pyrimidin-4(3H)-one (experimental): BACE1
3-(2-AMINO-6-BENZOYLQUINAZOLIN-3(4H)-YL)-N-CYCLOHEXYL-N-METHYLPROPANAMIDE (experimental): BACE1
4-(2-aminoethyl)-2-cyclohexylphenol (experimental): BACE1
4-(2-aminoethyl)-2-ethylphenol (experimental): BACE1
4-(4-FLUOROBENZYL)PIPERIDINE (experimental): BACE1
4-[(1S)-1-(3-fluoro-4-methoxyphenyl)-2-(2-methoxy-5-nitrophenyl)ethyl]-1H-imidazol-2-amine (experimental): BACE1
6-[2-(1H-INDOL-6-YL)ETHYL]PYRIDIN-2-AMINE (experimental): BACE1
6-[2-(3'-METHOXYBIPHENYL-3-YL)ETHYL]PYRIDIN-2-AMINE (experimental): BACE1
CTS-21166 (status not stated): BACE1
Elenbecestat (status not stated): BACE1
MMI-175 (experimental): BACE1
N-(1-benzylpiperidin-4-yl)-4-sulfanylbutanamide (experimental): BACE1
N-[(5R,14R)-5-AMINO-5,14-DIMETHYL-4-OXO-3-OXA-18-AZATRICYCLO[15.3.1.1~7,11~]DOCOSA-1(21),7(22),8,10,17,19-HEXAEN-19-YL]-N-METHYLMETHANESULFONAMIDE (experimental): BACE1
N-[1-(2,6-dimethoxybenzyl)piperidin-4-yl]-4-sulfanylbutanamide (experimental): BACE1
N-[1-(5-bromo-2,3-dimethoxybenzyl)piperidin-4-yl]-4-sulfanylbutanamide (experimental): BACE1
N-[amino(imino)methyl]-2-(2,5-diphenyl-1H-pyrrol-1-yl)acetamide (experimental): BACE1
N-[amino(imino)methyl]-2-[2-(2-chlorophenyl)-4-(4-propoxyphenyl)-3-thienyl]acetamide (experimental): BACE1
N-{2-methyl-5-[(6-phenylpyrimidin-4-yl)amino]phenyl}methanesulfonamide (experimental): BACE1
